# KSRP (KHSRP) binds and destabilizes mRNA

Organism: Homo sapiens
Source: Harmonizome dataset Reactome Pathways 2024
Set type: pathway
Association: protein-pathway associations from curated pathways
Measurement: association by literature curation

Genes (17):
- AKT1 (AKT serine/threonine kinase 1)
- DCP2 (decapping mRNA 2)
- DIS3 (DIS3 exosome endoribonuclease and 3'-5' exoribonuclease)
- EXOSC1 (exosome component 1)
- EXOSC2 (exosome component 2)
- EXOSC3 (exosome component 3)
- EXOSC4 (exosome component 4)
- EXOSC5 (exosome component 5)
- EXOSC6 (exosome component 6)
- EXOSC7 (exosome component 7)
- EXOSC8 (exosome component 8)
- EXOSC9 (exosome component 9)
- KHSRP (KH-type splicing regulatory protein)
- MAPK11 (mitogen-activated protein kinase 11)
- MAPK14 (mitogen-activated protein kinase 14)
- PARN (poly(A)-specific ribonuclease)
- YWHAZ (tyrosine 3-monooxygenase/tryptophan 5-monooxygenase activation protein zeta)

Link: https://reactome.org/PathwayBrowser/#/R-HSA-450604
